GOMF_HISTONE_H3K4ME_H3K4ME2_H3K4ME3_DEMETHYLASE_ACTIVITY
Mus musculus, MSigDB 2026.2.Mm, GO molecular function

histone H3K4me/H3K4me2/H3K4me3 demethylase activity

Exact source: GO:0034647

Members (5):
Kdm5b Kdm5d Kdm5a Riox1 Kdm5c
